# Breast MDA-MB-435 BTO:0001567 MDAMB435 NCI60

Organism: Homo sapiens
Source: Enrichr library ProteomicsDB 2020
Set type: proteins with high abundance in a cell line or tissue by mass spectrometry
Resource: https://www.proteomicsdb.org/

Genes (247):
KIF4A KIF20A SENP6 S100A1 STARD13 FNTB E2F3 KCTD15 SPECC1L ATP6V0D2 SEPTIN2 ADAT1 CENPM LMTK2 TDRD7 AHCY PIR EIF2S3 RGL2 LYST EPC1 MTMR10 CIP2A ZBTB2 POLR2H
RPS6KA5 ARHGEF11 HNRNPA1 ATP6V1A ANKRD54 HPS5 RLIM MED31 GNPDA1 CHM TBX3 CRIPT TRIM2 POLI CFL1 CALU MTMR2 UPP1 CAPN15 BARD1 SHQ1 RPL12 YWHAB ELOF1 TRERF1
ITPK1 XYLB RCN3 HJURP ATP7A ANKS1A FBXL6 CBX6 WIPI1 PDAP1 SYNM FCER1G PCLO JMJD6 RAD51 CDC25B VAT1 G3BP2 HSPA8 ANKRD35 PDE4D SMS TFAP2C FOXJ2 ARHGDIA
SREBF2 CSRP1 CCDC50 ARHGAP31 CGGBP1 EVI5 SNCA ANXA5 ECM1 CASZ1 REST SCAND1 CLSPN PYGB ZNF24 OTUD7B CBR1 FABP7 ARK2N MANSC1 MYO5C GYG2 CEBPB NES CDC37
WDR45 LARP6 ATP6V1B2 EEF2 SASH1 TUBAL3 TNRC18 FAAP100 APBB1 TMCO4 ARHGAP39 R3HCC1L GALE CD109 AHDC1 PRSS3 CBR3 CPEB4 NDRG1 ZHX3 QDPR NCAPH2 MAGED1 IFT81 PBK
SOX10 RNF126 NCOA2 CENPF STXBP1 TNC USP40 HSPA4 COBLL1 WDTC1 S100B SIK2 PDRG1 AHSG MDH1 PLXNA2 MAP3K1 ANKFY1 MORC3 IQGAP3 VPS37B EIF4G1 ZNF428 CDK2 LATS1
EIF4A1 GSK3B ASB3 MID1 ARMC9 RPS27A SNX14 MTCL2 TANC1 EIF2S2 KDM6A NDEL1 MYO10 DCPS CBX4 TBC1D7 PHLDA2 MAP3K2 ZFYVE16 HEXIM2 BCOR ITGB8 GRB10 ERICH1 YWHAE
CRIP2 ATOX1 TRIM44 SNRPD2 GTF2IRD1 RBBP7 C5orf22 CDK5RAP2 APOBEC3B SNX33 FMN1 EIF4EBP1 YWHAQ TPCN1 MIER3 CYTH3 TTC21B CLINT1 TWF2 AMOTL1 LZTS1 PHF12 UBQLN2 VIM BOLA2B
PFDN6 TNRC6C RPS7 MAGEA1 KANK1 TOPBP1 TPM4 YWHAZ TFAP2A FRMD4A GSTO1 SDCBP TAF10 MICAL3 KHSRP ZFP91 MLPH RPS26 MAFF TTK INO80B SORBS2 PANK3 TBP BNIP2
ZFAND5 TCEAL4 YBX1 EIF5A2 PTMA NABP2 DYNLT3 RNF14 MYO5A ZNF773 LDHB MED15 FUS SRM ZNF316 METAP2 HS1BP3 CSPP1 TMSB10 DEPTOR SNX4 BCL9
